# Brain Waves

Organism: Homo sapiens
Source: Harmonizome dataset DisGeNET Gene-Phenotype Associations
Set type: phenotype
Association: gene-phenotype associations curated from genetic association studies
Measurement: genetic association by data aggregation from genome-wide association and other genetic association studies

Genes (12):
DNAH3, DSE, FRMD4B, HDAC9, METTL21C, PCNX2, PRKG2, PTPRK, SLC7A7, SLC8A2, THSD7A, UROC1

Link: https://www.disgenet.org/browser/0/1/0/C0678909
